Organism: Homo sapiens
Source: Harmonizome
Gene-disease associations curated from genetic association studies

CCND1 (esophageal cancer; cardiac cancer; disease cluster belonging to disease group cancer (Genetic Association Database))
LPL (elevated hdl cholesterol levels; disease cluster belonging to disease group metabolic (Genetic Association Database))
CTAG2, VEGFA (neoplasms; stomach neoplasms; disease cluster belonging to disease group cancer (Genetic Association Database))
DSC3, PTGS2, TP53 (ovarian neoplasm; ovarian neoplasms; disease cluster belonging to disease group cancer (Genetic Association Database))
MBL2 (aids-related opportunistic infections; tuberculosis; tuberculosis, pulmonary; disease cluster belonging to disease group infection (Genetic Association Database))
LIPC (cardiovascular diseases; cerebral hemorrhage; myocardial infarction; myocardial ischemia; stroke; disease cluster belonging to disease group cardiovascular (Genetic Association Database))
NR3C1, TNF (diabetes mellitus; hypertension; obesity; disease cluster belonging to disease group metabolic (Genetic Association Database))
ACE (diabetes complications; diabetes mellitus type ii; diabetes mellitus, type 2; disease cluster belonging to disease group unknown (Genetic Association Database))
HLA-DQA1, HLA-DQB1, HLA-DRB1 (measles antibody level; disease cluster belonging to disease group infection (Genetic Association Database))
KRAS, TP53 (longstanding ulcerative colitis; disease cluster belonging to disease group other (Genetic Association Database))
CACNA1F, CCDC22, FOXP3, PPP1R3F (hay fever; rhinitis, allergic, seasonal; disease cluster belonging to disease group immune (Genetic Association Database))
GSTM1, GSTT1 (coronary disease; coronary heart disease; diabetes mellitus; inflammation; disease cluster belonging to disease group cardiovascular (Genetic Association Database))
GSTM1, GSTP1, GSTT1, OGG1, XRCC1 (cystic fibrosis; dna damage; disease cluster belonging to disease group other (Genetic Association Database))
HLA-DQB1 (primary iga nephropathy; disease cluster belonging to disease group other (Genetic Association Database))
F5, MTHFR (adenocarcinoma; gastrointestinal neoplasms; neoplasm metastasis; thromboembolism; disease cluster belonging to disease group cancer (Genetic Association Database))
HLA-DQB1, HLA-DRB1 (vogt-koyanagi-harada's disease; disease cluster belonging to disease group immune (Genetic Association Database))
ATL1, REEP1, SPAST, SPG41 (spastic paraplegia, hereditary)
ACE, CYP11B2 (apoplexy; hypertension; stroke; disease cluster belonging to disease group cardiovascular (Genetic Association Database))
TYMS (adenocarcinoma; barrett esophagus; hyperplasia; metaplasia; neoplastic processes; disease cluster belonging to disease group cancer (Genetic Association Database))
IL10, TGFB1, TNF (cardiomyopathy; heart anomalies, congenital; disease cluster belonging to disease group cardiovascular (Genetic Association Database))
CYP11B2 (left ventricular hypertrophy; sodium, urinary; disease cluster belonging to disease group cardiovascular (Genetic Association Database))
ABCB1 (irinotecan, renal clearance of; disease cluster belonging to disease group pharmacogenomic (Genetic Association Database))
COL1A1, LEPR (spinal fractures; Broken bones in the vertebral column. (Experimental Factor Ontology, EFO_0003902))
F7 (factor vii levels; disease cluster belonging to disease group hematological (Genetic Association Database))
MTHFR (acute lymphocytic leukemia; hyperhomocysteinemia; precursor cell lymphoblastic leukemia-lymphoma; disease cluster belonging to disease group cancer (Genetic Association Database))
RET, SDHB, SDHC, SDHD, VHL (adrenal gland neoplasms; paraganglioma; pheochromocytoma; disease cluster belonging to disease group cancer (Genetic Association Database))
COL3A1 (cystocele; rectal prolapse; uterine prolapse; disease cluster belonging to disease group unknown (Genetic Association Database))
LTF (dyslipidemias; glucose intolerance; obesity; disease cluster belonging to disease group metabolic (Genetic Association Database))
APOC3 (triglycerides; insulin; glucose; disease cluster belonging to disease group metabolic (Genetic Association Database))
SH3GLB1 (breast neoplasms; carcinoma; carcinoma, large cell; colorectal neoplasms; leukemia, lymphoid; lung neoplasms; neoplasms; stomach neoplasms; disease cluster belonging to disease group cancer (Genetic Association Database))

Collection: GAD Gene-Disease Associations
